Lymphoma_Astier03_64genes
Homo sapiens, GeneSigDB

Table 1. The 64 genes selected by the permutation method The mRNAs from Fn-or PLL-stimulated cells were analyzed by Hu95av2 microarrays as described in ?Materials and methods.? Data were then analyzed with D-Chip   
software. Genes were selected if an expression of more than 100 was reached for at least one time point in one condition. Genes are classified by biological functions. Forty-six of the 64 genes overlap with the 72 genes selected by assuming normality (designated by shading in the first column). One asterisk (*) indicates that the same gene has also been selected at 24 or 48 hours; two asterisks (**)  that a relative gene (same family or other subunit) has also been selected at 24 or 48 hours.   

Tissue: Lymphoma
Study organism: Human
Platform: affy_HG-U95Av2
Source paper: PMID 12393420, Table11

Genes (53):
ABCA4, ACACB, ACSL3, CACTIN, CASP7, CCT4, CHRNB4, CMC4, COPS5, CORO1A, DLGAP4, DPF2, EIF2S1, EPB41L1, ETV4, FERMT2, FOS, GAA, GATA2, GDPD5, GFRA2, GJB3, GPX1P1, IK, ITGAE,
JUND, KIF21B, KRT4, LA16C-4G1.5, LGALS8, LIMK2, LYPD1, MDN1, MLXIP, MTOR, NUP205, NUP88, ODF1, PIK3C3, PSMC1, RASSF2, RRAGD, SFTPD, SPRY1, TCAP, TMEM131, TOR1A, TTTY2, U2AF2, USP13,
VAV2, VPS45, ZYX
